microRNA set: L-ornithine transmembrane transporter activity (GO:0000064)
Species: Homo sapiens
Database: miEAA, GO Annotations indirect mature

microRNAs (155):
hsa-miR-101-3p, hsa-miR-1205, hsa-miR-1206, hsa-miR-122-5p, hsa-miR-1227-3p, hsa-miR-1238-5p, hsa-miR-124-3p, hsa-miR-124-5p, hsa-miR-1251-3p, hsa-miR-125b-5p, hsa-miR-1260b, hsa-miR-1295b-3p, hsa-miR-144-3p, hsa-miR-155-5p, hsa-miR-1587, hsa-miR-16-5p, hsa-miR-181a-5p, hsa-miR-181b-5p, hsa-miR-181c-5p, hsa-miR-181d-5p, hsa-miR-185-3p, hsa-miR-188-5p, hsa-miR-191-5p, hsa-miR-192-5p, hsa-miR-193b-3p,
hsa-miR-1976, hsa-miR-205-5p, hsa-miR-218-5p, hsa-miR-24-3p, hsa-miR-2467-3p, hsa-miR-26a-5p, hsa-miR-26b-5p, hsa-miR-27a-3p, hsa-miR-27b-3p, hsa-miR-29b-2-5p, hsa-miR-30c-2-3p, hsa-miR-3117-3p, hsa-miR-3120-3p, hsa-miR-3124-3p, hsa-miR-3148, hsa-miR-3150b-3p, hsa-miR-3158-5p, hsa-miR-3176, hsa-miR-3186-5p, hsa-miR-3190-5p, hsa-miR-3194-5p, hsa-miR-32-5p, hsa-miR-328-3p, hsa-miR-3620-5p, hsa-miR-3659,
hsa-miR-3665, hsa-miR-3668, hsa-miR-3677-5p, hsa-miR-3678-3p, hsa-miR-3680-3p, hsa-miR-3688-3p, hsa-miR-375-3p, hsa-miR-378a-3p, hsa-miR-3916, hsa-miR-3919, hsa-miR-3922-3p, hsa-miR-3926, hsa-miR-3978, hsa-miR-410-3p, hsa-miR-423-3p, hsa-miR-423-5p, hsa-miR-4252, hsa-miR-4255, hsa-miR-4279, hsa-miR-4283, hsa-miR-4435, hsa-miR-4446-5p, hsa-miR-4476, hsa-miR-4489, hsa-miR-4492,
hsa-miR-4498, hsa-miR-452-3p, hsa-miR-4537, hsa-miR-455-3p, hsa-miR-4656, hsa-miR-4658, hsa-miR-4666b, hsa-miR-4675, hsa-miR-4689, hsa-miR-4694-3p, hsa-miR-4717-3p, hsa-miR-4722-3p, hsa-miR-4731-5p, hsa-miR-4741, hsa-miR-4755-5p, hsa-miR-4756-3p, hsa-miR-4758-5p, hsa-miR-4784, hsa-miR-4786-3p, hsa-miR-4786-5p, hsa-miR-4802-3p, hsa-miR-499a-3p, hsa-miR-5001-5p, hsa-miR-5006-3p, hsa-miR-5007-3p,
hsa-miR-5011-3p, hsa-miR-5089-5p, hsa-miR-513a-5p, hsa-miR-541-3p, hsa-miR-545-5p, hsa-miR-548c-3p, hsa-miR-548s, hsa-miR-551b-5p, hsa-miR-5589-3p, hsa-miR-5589-5p, hsa-miR-5680, hsa-miR-5693, hsa-miR-574-5p, hsa-miR-582-5p, hsa-miR-598-3p, hsa-miR-6079, hsa-miR-615-3p, hsa-miR-619-5p, hsa-miR-6499-3p, hsa-miR-6506-5p, hsa-miR-651-3p, hsa-miR-651-5p, hsa-miR-6516-5p, hsa-miR-652-3p, hsa-miR-654-5p,
hsa-miR-657, hsa-miR-668-5p, hsa-miR-671-5p, hsa-miR-6720-3p, hsa-miR-6727-3p, hsa-miR-6728-3p, hsa-miR-6739-3p, hsa-miR-6747-3p, hsa-miR-6756-5p, hsa-miR-6766-5p, hsa-miR-6771-3p, hsa-miR-6790-3p, hsa-miR-6790-5p, hsa-miR-6804-5p, hsa-miR-6807-5p, hsa-miR-6828-5p, hsa-miR-6829-5p, hsa-miR-6849-3p, hsa-miR-6853-3p, hsa-miR-6858-5p, hsa-miR-6866-3p, hsa-miR-6876-5p, hsa-miR-7-5p, hsa-miR-762, hsa-miR-7849-3p,
hsa-miR-7852-3p, hsa-miR-8081, hsa-miR-9-5p, hsa-miR-92a-3p, hsa-miR-92b-3p
